regulation of cell cycle G2/M phase transition
Bos taurus, Gene Ontology annotations

Any signaling pathway that modulates the activity of a cell cycle cyclin-dependent protein kinase to modulate the switch from G2 phase to M phase of the cell cycle.

Identifier: GO:1902749
Parent terms: is a regulation of cell cycle phase transition
Regulates: regulates cell cycle G2/M phase transition
Child terms with annotated genes: regulation of G2/M transition of mitotic cell cycle (59); regulation of G2/MI transition of meiotic cell cycle (5); negative regulation of cell cycle G2/M phase transition (48); positive regulation of cell cycle G2/M phase transition (14)
Aspect: biological process
Evidence codes: IBA biological aspect of ancestor; IEA electronic annotation

Genes annotated directly (3):
- CCNQ (cyclin Q): involved in, IEA
- CDK10 (cyclin dependent kinase 10): involved in, IBA
- USP50 (ubiquitin specific peptidase 50): involved in, IEA

Further genes annotated to more specific terms (64):
BRCA1, ETAA1, BABAM2, INTS3, TAOK3, CCND1, MARK3, NAE1, FZR1, MIIP, PKMYT1, TAOK1, CDK4, KIF14, NBN, VPS4B, ABRAXAS1, BRCC3, FBXO5, CENPF, PLK1, RAD51C, AURKB, ATR, CDK1,
ATF5, RINT1, NOP53, TAOK2, STK35, PDIK1L, MACROH2A1, FHL1, CDC25B, RAD51B, INIP, CDK5RAP3, DONSON, STOX1, NPM1, TRIM39, ATAD5, CDKN1A, CDC25A, GTPBP4, BLM, RAD21, MRNIP, CLSPN, TOPBP1,
BABAM1, NABP2, ZFYVE19, NABP1, CHMP4C, FOXN3, DTL, CDC25C, CHEK1, HEXIM2, RRM1, VPS4A, TICRR, UIMC1
